NFATC4 (nuclear factor of activated T cells 4)
Homo sapiens, ChIP-Atlas target genes

Method: ChIP-seq peaks within 1 kb of the transcription start site, averaged over public experiments; at most 1,000 genes are listed

Genes ranked by mean peak score (344):
WDR74, ZC3H10, POLDIP3, C12orf57, H4C11, H2BC4, H2AC6, H4C8, POU2F3, H2BC5, H1-4, H4C5, NPAS4, SIRT4, H2BC11, H2AC11, DNAJB4, DNAJB14, SUMF2, H2BC12, H2AC12, GSTA4, H4C16, B3GALT4, H1-3,
H4C6, SNAPC5, H1-2, SCAMP3, H2BC8, H2AC8, RAD23A, H2AC16, H1-5, MSH4, H4C13, H3C11, H3C13, H2BC18, NAT10, PPIA, C18orf32, KRABD2, CHMP2A, SETD5, PEX39, H4C12, PSMG1, SCRIB, PARP2,
VEZF1, H3C6, H3C15, H3C14, H2AC19, H2AC18, DVL2, DNAJC9, H4C4, H4C2, TAF1D, CD68, BKGD, CALM1, H2BC15, H2AC15, H3C2, SACK1E, H2BC21, H2AC20, H3C7, PDE4A, CUL7, SYCE2, ZBTB9,
TLCD1, H4C9, ZNF425, ZNF398, H2AC17, ATAT1, KDM4A, AKAP8, LSR, ARL6IP1, H4C3, TMEM230, ABCA7, EIF4A1, SGSM3, NXF1, TTI2, ZNF34, MTRNR2L2, TUBB, CSKMT, C11orf98, H3C8, MYL6, HEXIM1,
H2AC21, CCDC80, RPL36A-HNRNPH2, RPL36A, BTK, PDF, H4C15, H4C14, EXOSC6, POLG2, IMPDH2, MAZ, ZBTB37, HBQ1, C6orf47, SRSF7, TPM1, SLC35A2, SCFD1, SEC31A, H3C4, H2AC7, DNAJC25-GNG10, DNAJC25, UCKL1,
RNF225, KIF27, ADK, CCDC138, EIF4A2, CCDC34, HMGA1, YPEL4, NRAS, H2BC17, RND1, MPV17, DHDDS, POR, PYGO2, LOC101928120, NUP62, IL4I1, ATF5, EDC4, FAM131A, CRTC2, MATR3, AGO3, ENOSF1,
LENG9, AMDHD2, MKNK2, SCG5, UBE3C, RAB11A, ST3GAL3, EIF1, HTR5A, RAB37, TOB2, CAP1, RBMX, HAPSTR1, PBLD, HNRNPH3, EEF1A1, KNTC1, POU2F1, TBK1, PPP6R3, CASC3, PAMR1, EIF4A3, TENT5B,
MTHFD2, ABCB6, PHF1, FER, CD320, RBM12, NR1D2, NKIRAS1, CPNE1, PRRT2, NUF2, NPM1, DAPK3, ZNF644, MTF2, THOC6, MIS12, HCFC1R1, DERL2, CIRBP, VTI1B, TIMELESS, VCP, AMIGO3, H2AX,
CCDC97, ADNP, SYNRG, PAPOLA, COX18, NDST2, H2BC7, PPP5D1P, P4HB, CALM3, H2BC14, H2AC14, GRAMD2A, ACTN4, POMZP3, USP42, KMT2E, CSE1L, TJP1, HDAC4, FAM53C, CDC25C, AMOTL2, NOLC1, MYL12B,
DENND6A, RPP21, MXD1, LRRC24, FSCN1, MNMIP1, RPL5, MYLIP, KTI12, MRPS18B, MCCC1, BCAP29, MEMO1, HNRNPA3, C19orf53, PEX2, MORF4L1, MCOLN1, NASP, DHRS11, ADHFE1, RHOF, ZNF653, ZNF331, PGBD2,
ADPRS, RPL41, HEXIM2, LRBA, ZNF417, H3C10, H2BC13, H2AC13, FBXW9, DDX5, GCN1, CUL9, CHEK1, ALKBH2, SH3BGRL3, MDP1, CXorf38, WDR36, CASP8AP2, C5orf24, MRPL40, HIRA, FOCAD, ADARB1, SLCO1A2,
PGGT1B, NCOA7, POFUT4, EIF2D, DYRK1B, VPS28, CHD8, ZNF43, TAF9, RAD17, AK6, TULP3, PIP5KL1, UBE2E1, TSTD1, SURF6, SECISBP2, MVK, TRIM59, SLC7A1, TTC33, BCLAF1, ZNF587, SLC7A11, DCP1A,
SELENOH, ABCF3, NFE2L1, COPB1, XKR4, TRIM37, GOLGA3, TM7SF2, HNRNPD, USP53, EIF4EBP3, DDIT4, WDR4, SAV1, RMI1, HNRNPK, ARHGAP4, LATS1, CELSR3, SNRPE, FLOT2, FARP2, CNBP, INTS12, GSTCD,
ACADVL, CCDC124, ARID2, GPR75-ASB3, GPR75, WASHC2A, H2BC9, ZWILCH, RPL4, GTF2IRD2B, MOV10, EPN1, FASTKD4, SLC25A5, ETV1, PTEN, CXCR4, SOX9, BACE1
